Relations of Homo sapiens LINC00955 in MSigDB transcription factor motif sets, through Pathway Commons

LINC00955 has its expression controlled by RUNX2; STAT1.